# West Nile fever

Organism: Mus musculus
Source: Rat Genome Database disease ontology annotations
Evidence codes: IMP mutant phenotype; ISO sequence orthology

A viral infectious disease that results in infection, has material basis in West Nile virus (Orthoflavivirus nilense), which is transmitted by Culex and transmitted by Aedes mosquitoes. The infection has symptom fever, has symptom sore throat, has symptom headache, has symptom body ache, has symptom nausea, has symptom maculopapular rash and has symptom vomiting.

Genes annotated directly (5):
- Mavs (mitochondrial antiviral signaling protein): severity, IMP PMID:28094802
- Irf5 (interferon regulatory factor 5): disease progression, IMP PMID:25031348
- Ccr5 (C-C motif chemokine receptor 5): ISO from CTD | susceptibility, ISO from OMIM
- Rfc1 (replication factor C (activator 1) 1): susceptibility, ISO PMID:21881118
- S100b (S100 protein, beta polypeptide, neural): ISO PMID:19790244

Further genes annotated to more specific terms (6):
- Tlr3 (toll-like receptor 3)
- Rigi (RNA sensor RIG-I)
- Ifih1 (interferon induced with helicase C domain 1)
- Sting1 (stimulator of interferon response cGAMP interactor 1)
- Lcn2 (lipocalin 2)
- Rnasel (ribonuclease L (2', 5'-oligoisoadenylate synthetase-dependent))

Identifier: DOID:2366
Synonyms: West Nile fever meningitis; West Nile Fever meningoencephalitis; West Nile Fever Myelitis; WEST NILE VIRUS, SUSCEPTIBILITY TO
Parent terms: is a Flavivirus Infections; is a Arbovirus Encephalitis
Child terms with annotated genes: West Nile encephalitis (6)
